Organism: Homo sapiens
Source: Gene Ontology annotations
Aspect: biological process
Evidence codes: IBA biological aspect of ancestor; IDA direct assay; IEA electronic annotation; IMP mutant phenotype; ISS sequence or structural similarity; NAS non-traceable author statement; TAS traceable author statement

Genes annotated directly (14):
- TRIOBP (TRIO and F-actin binding protein): involved in, NAS PMID:11148140
- EPS8 (EGFR pathway substrate 8, signaling adaptor): involved in, ISS; IEA
- RDX (radixin): involved in, IEA
- CAPG: involved in, TAS PMID:1322908; IBA
- TWF1 (twinfilin actin binding protein 1): involved in, IBA; IEA; ISS PMID:18837697
- CAPZA2: involved in, NAS PMID:37228182; IEA; IBA
- ADD1 (adducin 1): involved in, IDA PMID:8626479; IBA
- VIL1 (villin 1): involved in, IMP PMID:15272027; IBA
- GSN (gelsolin): involved in, TAS PMID:1321812; IBA
- CAPZA3: involved in, IEA; IBA
- ADD2 (adducin 2): involved in, IDA PMID:8626479; IBA
- TWF2 (twinfilin actin binding protein 2): involved in, IBA; ISS PMID:18837697
- CAPZB: involved in, NAS PMID:37228182; IEA
- CAPZA1: involved in, NAS PMID:37228182; IEA; IBA

Genes annotated directly: involved in, IBA (6):
- ADD3 (adducin 3)
- AVIL (advillin)
- FLII (FLII actin remodeling protein)
- SCIN (scinderin)
- SVIL (supervillin)
- VILL (villin like)

Complexes and other annotated entities (2):
- F-actin capping protein complex, CAPZA1 variant: involved in, NAS PMID:37228182
- F-actin capping protein complex, CAPZA2 variant: involved in, NAS PMID:37228182

GO term: barbed-end actin filament capping
The binding of a protein or protein complex to the barbed (or plus) end of an actin filament, thus preventing the addition, exchange or removal of further actin subunits.
Identifier: GO:0051016
Synonyms: barbed-end actin capping activity; barbed-end F-actin capping activity; plus-end actin filament capping activity; plus-end F-actin capping activity
Parent terms: is a actin filament capping
